Organism: Drosophila melanogaster
Source: Alliance of Genome Resources curated wild-type expression

Genes expressed here (1):
- tll (tailless): (embryonic stage 10, in situ reporter) PMID:12835380; (embryonic stage 11, in situ reporter) PMID:12835380

Structure: Pcd13 neuroblast
Neuroblast 13 of the dorsal central protocerebrum.
Identifier: FBbt:00005990
Parent terms: is a dorsal central protocerebral neuroblast
